microRNA set: SHROOM4
Species: Homo sapiens
Database: miEAA, miRTarBase mature

microRNAs (33):
hsa-miR-122-3p, hsa-miR-1306-5p, hsa-miR-1343-3p, hsa-miR-1976, hsa-miR-2392, hsa-miR-23a-5p, hsa-miR-23b-5p, hsa-miR-296-3p, hsa-miR-3152-3p, hsa-miR-335-5p, hsa-miR-4279, hsa-miR-4659a-3p, hsa-miR-4659b-3p, hsa-miR-4661-5p, hsa-miR-4662a-5p, hsa-miR-4676-5p, hsa-miR-4722-3p, hsa-miR-5196-3p, hsa-miR-575, hsa-miR-6072, hsa-miR-660-3p, hsa-miR-6727-3p, hsa-miR-6729-3p, hsa-miR-6742-3p, hsa-miR-6747-3p,
hsa-miR-6778-3p, hsa-miR-6783-3p, hsa-miR-6832-5p, hsa-miR-6852-5p, hsa-miR-6858-3p, hsa-miR-6875-3p, hsa-miR-6891-3p, hsa-miR-939-3p
